SNU1079 BILIARY TRACT
Homo sapiens, Enrichr library Cancer Cell Line Encyclopedia

Set type: genes highly expressed in a cancer cell line relative to other lines
Resource: https://portals.broadinstitute.org/ccle/home

Genes (122):
AACSP1, ACSM1, ADAMTSL3, ADGRF5, AGT, ANKRD2, ARSI, ASIC3, ATP2A2, BAAT, BEAN1, BFSP1, BICC1, C20orf96, CACNA2D3, CASQ1, CCDC198, CCNYL2, CDC14C, CDH16, CFAP221, CHST9, CLDN2, CLVS1, COL20A1,
COL4A3, CYP3A5, DAND5, DEFB127, DNAI7, EFHB, FATE1, FBP2, FLRT2, FOLR1, FOXS1, GRID1, GRIN2C, HCG4B, HKDC1, HLF, HNF1B, HOGA1, IGSF5, IL18BP, KALRN, KCTD21, KLHDC7A, KRAS, KRT19P2,
KRT81, LFNG, LINC00113, LINC00313, LOC100505562, LOC100505786, LOC100506498, LOC100506718, LOC100506974, LOC100507487, LOC286190, LOC339400, LOC388942, LOC440028, LOC441204, LOC643650, LOC643733, LRRN2, MALSU1, MED21, MIA2, MMP24, MMP7, MRPS35, MYH6,
MYLK2, NADSYN1, NLGN2, NLGN3, NPY4R, P4HA3, PADI1, PADI3, PALMD, PDE2A, PKD1L1-AS1, PKHD1, PPME1, QRICH2, RBMY3AP, RERG, RNF121, RSPH14, RSPO3, SERPINA12, SHISA9, SLC17A1, SLC17A3, SLC22A3, SPCS2,
SPEG, SPNS2, STAG3, STK17A, STK38L, SULT1C2, TEX19, TM4SF4, TM7SF3, TNFSF12, TRAM1, TRAV24, TTC29, TTLL6, UNC5CL, USP35, VPS41, WBP2NL, ZBED10P, ZC2HC1C, ZMAT1, ZNF497
